Gene list: atf-2
Species: Caenorhabditis elegans
Database: WormEnrichr library PPI Hubs BioGRID 2018
Set type: interaction partners of the named gene

Genes (12):
atf-2, atf-8, cebp-2, cept-2, ces-2, eya-1, gei-4, ifbp-1, kin-10, pha-4, slfl-5, zip-2
